TG(15:0/22:2(13Z,16Z)/22:5(7Z,10Z,13Z,16Z,19Z))
Homo sapiens, Harmonizome dataset HMDB Metabolites of Enzymes

Link: http://www.hmdb.ca/metabolites/HMDB43566
Set type: metabolite
Association: protein-metabolite associations by manual literature curation
Measurement: association by literature curation

Genes (34):
DGAT2, LIPF, CPT1A, CD36, PNPLA3, LIPE, P4HB, LIPC, APOB, APOE, MTTP, MOGAT1, PLB1, SLC27A1, LIPG, CEL, PNLIPRP2, APOA5, MOGAT3, APOA1, CETP, MGLL, PNLIPRP1, MOGAT2, LPL,
CPT1B, CES1, APOC3, DGAT1, LIPA, PNLIP, CPT2, PNPLA4, APOA4
